microRNA set: specification of axis polarity (GO:0065001)
Species: Mus musculus
Database: miEAA, GO Annotations indirect mature

microRNAs (3):
mmu-miR-136-5p, mmu-miR-15a-5p, mmu-miR-181a-5p
